Compound: SR-3029
Species: Homo sapiens
Database: Probes & Drugs

Targets (7):
- CDK13 (cyclin dependent kinase 13): biochemical pActivity 8.0
- CSNK1E (casein kinase 1 epsilon): biochemical pActivity 6.58; cellular pActivity 6.58
- CCND1 (cyclin D1): biochemical pActivity 6.24
- CSNK1D (casein kinase 1 delta): biochemical pActivity 7.36; cellular pActivity 7.36
- CDK4 (cyclin dependent kinase 4): biochemical pActivity 6.24
- CDK6 (cyclin dependent kinase 6): biochemical pActivity 6.37
- CDK12 (cyclin dependent kinase 12): biochemical pActivity 7.36
